Gene list: Pyridoxal 5'-phosphate
Species: Homo sapiens
Database: Harmonizome dataset HMDB Metabolites of Enzymes
Description: The monophosphate ester obtained by condensation of phosphoric acid with the primary hydroxy group of pyridoxal. (Chemical Entities of Biological Interest Ontology, CHEBI_18405)
Link: http://www.hmdb.ca/metabolites/HMDB01491
Set type: metabolite
Association: protein-metabolite associations by manual literature curation
Measurement: association by literature curation

Genes (62):
DDC NFS1 KYAT1 ABAT SHMT2 GAD1 KYNU KYAT3 BCAT1 PISD AGXT G6PD AGXT2 SHMT1 THNSL2 MTHFR PYGB PCAP GOT1L1 GOT1 TAT AADAT SPTLC2 SDSL PYGM
SDS PHYKPL SGPL1 PDXDC1 SPTLC3 SCLY ETNPPL PDXDC2P-NPIPB14P FTCD SEPSECS PDXK PSAT1 CTH SPTLC1 ODC1 GPT2 PLPBP PYGL GCAT THNSL1 SRR PHOSPHO2 ALAS1 PNPO CSAD
OAT CBS PDXP GADL1 MOCOS HDC GLDC GOT2 GPT BCAT2 ALAS2 GAD2
